# w chromosome

Organism: Homo sapiens
Source: Harmonizome dataset COMPARTMENTS Text-mining Protein Localization Evidence Scores
Set type: cellular component
Association: protein-cellular component associations from automated text-mining of biomedical literature
Measurement: association by text-mining

The sex chromosome present in females of species in which the female is the heterogametic sex; generally, the sex chromosome that pairs with the Z chromosome in the heterogametic sex. The W chromosome is absent from the cells of males and present in one copy in the somatic cells of females. (Gene Ontology, GO_0000804)

Genes (52):
DMRT1 CHD1 ATP5F1A SBNO1 UBE2R2 TOP3B FEM1C HINT1 USP3 RGMB SRY ACO1 DRD3 RBMXL1 MNT POLN RBMX ZFY PRKCI ST3GAL4 SPIN1 SART1 AFM SF3A1 CCR8
GIT2 POLB ESD NTRK2 PEG3 NR2F1 SOX3 CHD1L FOXL2 SYCP1 GGA1 HSD17B4 SOX9 IRF4 EXOC2 NIPBL MTM1 CDK7 CYLD ADSL PIWIL1 NF2 INCENP HEXA TPI1
FST AR
